nuclear membrane disassembly
Homo sapiens, Gene Ontology annotations

The controlled breakdown of the nuclear membranes, for example during cellular division.

Identifier: GO:0051081
Parent terms: is a membrane disassembly; is a nuclear membrane organization
Child terms with annotated genes: mitotic nuclear membrane disassembly (9)
Aspect: biological process
Evidence codes: IDA direct assay; IEA electronic annotation; IMP mutant phenotype

Genes annotated directly (3):
- AKAP8L (A-kinase anchoring protein 8 like): involved in, IMP PMID:11034899
- ATR (ATR checkpoint kinase): acts upstream of, IDA PMID:37788673; IDA PMID:37832547
- PADI4 (peptidyl arginine deiminase 4): involved in, IDA PMID:32170015; IEA

Further genes annotated to more specific terms (9):
CDK1, CTDNEP1, DCTN1, LPIN1, NEK6, PLK1, PRKCA, PRKCB, VRK1
